Organism: Homo sapiens
Source: ChEA3 tissue library, other lower GI
Content: genes co-expressed with the factor in samples of this tissue

Co-expressed genes (300):
CDIP1, SERPINB6, PDLIM2, SAT2, EEF1B2, NDUFS2, RNF5, FUOM, IGBP1, HACL2, AVPI1, IDH3B, FBLIM1, PDLIM1, MYL3, PLCD1, HAAO, TMEM37, MAPK3, ALDOC, SLC38A5, TMEM120A, FBXO17, AIP, GALT,
MYL5, ST6GALNAC4, APOC1, BATF2, UROD, TREH, CARD9, ACY1, FABP5, SOAT2, RPL37A, RPL13A, EIF3F, DNPEP, F10, LGALS3, STX10, GRHPR, IMPDH2, ADISSP, HPS1, FAH, FCGRT, APEX1, SNX8,
MICAL1, NDUFV1, ECSIT, ABT1, DMAC2, OGG1, RPS3, TTC38, TAX1BP3, ITPKA, RHOC, BAX, RAB5C, EMP3, DCTN2, GSTM4, GALK1, STOML2, SLC2A8, SERPINF1, ANKRD2, OXA1L, PRKCZ, EIF3H, APOD,
ETFB, GSTK1, C11orf24, TP53I13, ACSF2, SIDT2, CYP11A1, MGAT3, PRDX2, CDK4, COLEC11, PTH1R, UNC13D, RPL32, GSDME, RILP, UBE2L6, RBP1, PPP2R5D, SLC7A8, WDR46, PTN, AAR2, S100A6, ACP5,
RAB24, NFKBIL1, RPL5, RACK1, MRPL16, RARRES2, NFYC, FAHD2A, DTX1, RTCB, MRPL10, APBB1, DOK4, SELENOM, SLC15A3, IFI27L2, RPL8, RPS7, PROCR, ARRB2, STARD3, APOE, PHETA1, QARS, EIF3D,
OAF, REEP6, AAMP, CLEC3B, KLHDC3, ATP5PB, RPL18A, ATP6V0D1, EEFSEC, BAK1, EGLN2, PPP1R14A, SEC13, HSD17B14, IL32, COX7A1, RPL10A, KLK8, VAMP5, S100A4, RPL7A, SLC25A6, VPS16, IFRD2, FNDC4,
R3HCC1, FXYD1, C2, TMEM25, GSS, PARP3, THG1L, ABHD8, PLPP1, SNAP47, ACAA2, FXYD6, PSMB10, TMEM204, SELENBP1, HPCAL1, LHPP, HADH, EHD1, PLIN3, SMOX, AP2A1, SNHG32, TMEM177, GPBAR1,
RPS27, PHB2, RPP25L, MAST3, TUBB3, ABHD14B, CALHM2, KCNK4, LSP1, IKBKG, RPL30, MRPS25, PINLYP, TMEM198, RPLP2, NOB1, TGFB1I1, AP2M1, SCRN2, ACTR1B, CATSPERZ, HAND2, NRXN2, TMEM39B, GPX7,
SUCLG1, POLR1H, RPL10, PGAM1, SLC29A3, ZFAND2B, CES1, NDUFS4, STAR, S100A3, DHRS4, KCNAB2, KLHDC8B, RPLP1, GUCD1, RAMP1, TMEM250, OXER1, SEMA6C, MAD2L1BP, DAMA-236L13.20, RPL29, BRMS1, PYCARD, AKR7A2,
CCDC28B, CTSH, NECAB3, RPS18, AC012314.1, AC012314.2, AC012314.3, AC012314.4, AC012314.5, AC012314.6, TMEM176A, SLC6A8, PEPD, TSPAN4, SYNGR1, PACSIN3, TIPE2, ARPC4, TNFRSF1A, IL10RB, TOMM40L, CUEDC2, DYRK4, PSME2, RAB3IL1,
IGFBP2, PES1, BCAR1, SLC25A5, PAGE4, MYC, DECR1, HSPB2, CDC42EP4, RPL35A, PLEKHJ1, LGALS3BP, GSTM5, LOC102724560, IFI35, RPL36A, POLR2H, POLR1D, AHCY, TUFM, LINC02572, APEH, MAGEH1, NDUFA10, MRPS34,
ABTB1, NACA, CAMK1, POLR2E, FBXL12, ETFA, NEFH, POLR2C, NOP53, HMBS, CRAT, CENPO, PDK2, SNX17, NDN, UBB, RP11-231P20.6, KEAP1, VILL, RPL24, POLD2, EXOSC5, BRAT1, TBC1D13, MRPL11

Transcription factor: NR1H3 (nuclear receptor subfamily 1 group H member 3)
